HP_AVASCULAR_PERIPHERAL_RETINA
Homo sapiens, MSigDB 2026.2.Hs, Human Phenotype Ontology

Avascular peripheral retina. Incomplete peripheral vascular development. [PMID:36847634]

Exact source: HP:0007685

Members (9):
- CTNNB1 (catenin beta 1)
- DLK1 (delta like non-canonical Notch ligand 1)
- FZD4 (frizzled class receptor 4)
- LRP5 (LDL receptor related protein 5)
- MEG3 (maternally expressed 3)
- NDP (norrin cystine knot growth factor NDP)
- RTL1 (retrotransposon Gag like 1)
- TSPAN12 (tetraspanin 12)
- ZNF408 (zinc finger protein 408)
